Organism: Canis lupus familiaris
Source: Gene Ontology annotations
Aspect: biological process
Evidence codes: IEA electronic annotation

Genes annotated directly (1):
- CBS (cystathionine beta-synthase): involved in, IEA

Further genes annotated to more specific terms (62):
- BHMT2 (betaine--homocysteine S-methyltransferase 2)
- FMO3 (flavin containing dimethylaniline monoxygenase 3)
- PCCA (propionyl-CoA carboxylase subunit alpha)
- MMUT (methylmalonyl-CoA mutase)
- DLD (dihydrolipoamide dehydrogenase)
- CTH (cystathionine gamma-lyase)
- OGDH (oxoglutarate dehydrogenase)
- LOC490346 (putative dimethylaniline monooxygenase [N-oxide-forming] 6)
- ACAT1 (acetyl-CoA acetyltransferase 1)
- PANK4 (pantothenate kinase 4 (inactive))
- NIT2 (nitrilase family member 2)
- LOC119879505 (pyruvate dehydrogenase E1 component subunit beta, mitochondrial-like)
- MPST (mercaptopyruvate sulfurtransferase)
- BHMT (betaine--homocysteine S-methyltransferase)
- MTRR (5-methyltetrahydrofolate-homocysteine methyltransferase reductase)
- SLC1A1 (solute carrier family 1 member 1)
- MLYCD (malonyl-CoA decarboxylase)
- ELOVL3 (ELOVL fatty acid elongase 3)
- ELOVL7 (ELOVL fatty acid elongase 7)
- TPK1 (thiamin pyrophosphokinase 1)
- ACSS1 (acyl-CoA synthetase short chain family member 1)
- ADO (2-aminoethanethiol dioxygenase)
- ELOVL1 (ELOVL fatty acid elongase 1)
- MTR (5-methyltetrahydrofolate-homocysteine methyltransferase)
- ACOT7 (acyl-CoA thioesterase 7)
- ELOVL4 (ELOVL fatty acid elongase 4)
- ACSL5 (acyl-CoA synthetase long chain family member 5)
- GCDH (glutaryl-CoA dehydrogenase)
- COASY (Coenzyme A synthase)
- PANK3 (pantothenate kinase 3)
- DLST (dihydrolipoamide S-succinyltransferase)
- PPCS (phosphopantothenoylcysteine synthetase)
- PANK1 (pantothenate kinase 1)
- ACSS2 (acyl-CoA synthetase short chain family member 2)
- SLC25A19 (solute carrier family 25 member 19)
- PDHX (pyruvate dehydrogenase complex component X)
- MAT2B (methionine adenosyltransferase 2B)
- PAPSS1 (3'-phosphoadenosine 5'-phosphosulfate synthase 1)
- GCLM (glutamate-cysteine ligase modifier subunit)
- DCAKD (dephospho-CoA kinase domain containing)
- PDHA1 (pyruvate dehydrogenase E1 subunit alpha 1)
- ACACA (acetyl-CoA carboxylase alpha)
- ELOVL6 (ELOVL fatty acid elongase 6)
- FMO1 (flavin containing dimethylaniline monoxygenase 1)
- ELOVL5 (ELOVL fatty acid elongase 5)
- ACLY (ATP citrate lyase)
- ACACB (acetyl-CoA carboxylase beta)
- ACSL6 (acyl-CoA synthetase long chain family member 6)
- MGST2 (microsomal glutathione S-transferase 2)
- GCLC (glutamate-cysteine ligase catalytic subunit)
- PPCDC (phosphopantothenoylcysteine decarboxylase)
- MAT2A (methionine adenosyltransferase 2A)
- PAPSS2 (3'-phosphoadenosine 5'-phosphosulfate synthase 2)
- GSS (glutathione synthetase)
- SLC19A2 (solute carrier family 19 member 2)
- CSAD (cysteine sulfinic acid decarboxylase)
- DLAT (dihydrolipoamide S-acetyltransferase)
- MAT1A (methionine adenosyltransferase 1A)
- THTPA (thiamine triphosphatase)
- CDO1 (cysteine dioxygenase type 1)
- LIAS (lipoic acid synthetase)
- PANK2 (pantothenate kinase 2)

GO term: sulfur compound biosynthetic process
The chemical reactions and pathways resulting in the formation of compounds that contain sulfur, such as the amino acids methionine and cysteine or the tripeptide glutathione.
Identifier: GO:0044272
Synonyms: sulfur compound anabolism; sulfur compound biosynthesis; sulfur compound formation; sulfur compound synthesis
Parent terms: is a sulfur compound metabolic process; is a biosynthetic process
Child terms with annotated genes: sulfur amino acid biosynthetic process (7); S-adenosylmethionine biosynthetic process (3); glutathione biosynthetic process (5); lipoate biosynthetic process (1); coenzyme A biosynthetic process (10); thiamine-containing compound biosynthetic process (4); alkanesulfonate biosynthetic process (6); 3'-phosphoadenosine 5'-phosphosulfate biosynthetic process (2); hydrogen sulfide biosynthetic process (2); acyl-CoA biosynthetic process (26)
